# nuclear-transcribed mRNA catabolic process (GO:0000956)

Organism: Saccharomyces cerevisiae
Source: YeastEnrichr library GO Biological Process 2018
Set type: genes annotated to a Gene Ontology biological process

Genes (66):
CCR4 PAT1 RRP45 EAP1 EBS1 RPB4 SKI7 POP1 GBP2 NMD4 DXO1 DCP1 PAN2 LSM5 UPF3 SUP35 DCS2 PUB1 SKI3 LSM7 DIS3 RRP42 SKI8 STO1 YGR122W
NOT5 PAP2 YCL001W-A CTH1 CDC33 SIR3 PAN3 PUF3 RRP40 LRP1 NMD2 SSN3 RAI1 DHH1 CDC36 LSM4 RPB7 RRP43 XRN1 SKI6 RAT1 LSM1 PUF2 PIN4 MRT4
RRP46 EST1 IRC25 SKI2 MTR3 CDC39 PUF4 ECM32 DCS1 VTS1 DOM34 NAM7 RPP1 RNT1 YCL001W-B TPA1
